Organism: Rattus norvegicus
Source: Alliance of Genome Resources disease annotations
Evidence codes: IEA electronic annotation

Associated genes (1):
- Casp8 (caspase 8): implicated via orthology, IEA based on CASP8 (Hsa), Casp8 (Mmu)

Disease: autoimmune lymphoproliferative syndrome type 2B
An autoimmune lymphoproliferative syndrome that has material basis in homozygous mutation in the CASP8 gene on chromosome 2q33.
Identifier: DOID:0110116
Synonyms: ALPS2B; ALPS with recurrent viral infections; autoimmune lymphoproliferative syndrome type 2B (ALPS2B); autoimmune lymphoproliferative syndrome, type IIB; autoimmune lymphoproliferative syndrome with recurrent viral infections; caspase 8 deficiencies
Parent terms: is a autosomal recessive disease; is a autoimmune lymphoproliferative syndrome
